Organism: Homo sapiens
Source: ChEA3 tissue library, brain
Content: genes co-expressed with the factor in samples of this tissue

Co-expressed genes (300):
MAP1LC3A, CALY, CEND1, TMEM59L, PRKAR1B, ARHGDIG, THY1, SNCB, ABHD8, RAB3A, ATP6V0E2, CPLX1, FBXO2, TMEM130, PCSK1N, CLEC2L, SPRYD3, DMTN, TMEM151A, YPEL3, RUNDC3A, RNF208, KCNAB2, PRRT1, MAPRE3,
ADAP1, CARMIL2, WBP2, SLC22A17, NAPA, CLTB, PNMA8B, LYNX1, TOLLIP, FAIM2, SYN1, LGI3, SHISA4, RHBDL1, TUBA4A, SULT4A1, NRGN, SYNGR3, ASPNAT, IGSF8, FBXO44, CAMK2B, SEPTIN5, KLHDC3, MAPK3,
DGKZ, CABP1, ATP13A2, TMEM179, NCDN, STMN3, FKBP8, CHRM1, RHBDD2, ITPKA, MAPK8IP1, JPH3, SNPH, VAMP2, GALNT9, CDK5R2, MAPK8IP2, PRKCG, MTCH1, SH3GLB2, PDXP, DPP7, PHYHIP, KCNH3, SELENOW,
ASPHD1, GRINA, NBL1, CA11, APLP1, KLC2, PTGDS, PSD, RELL2, PACSIN1, CLIP3, ITPK1, HAPLN4, SCAMP5, NPDC1, RTL8C, FBXL16, ROGDI, HSPB8, PEBP1, AIFM3, APBB1, VWA5B2, EPHB6, MLF2,
GUK1, SCN1B, KNDC1, AGAP3, TNFSF12, MGLL, EGFL7, UNC5A, SYP, KCNF1, ZER1, KCNJ4, EEF1A2, OGDHL, ABTB1, FAM163B, GDI1, KIFC2, SLC25A23, REEP2, EXTL1, TGFBR3L, GRK2, PIP5K1C, ARHGEF4,
CTSF, SLC17A7, ATP6V0C, LY6H, TOM1L2, CPNE6, DIRAS1, TLE5, ALDOC, UCHL1, PANX2, CDIP1, ABHD12, TTC9B, HR, GOLGA7B, GAS2L1, TUBB4A, PNCK, FLOT1, SYNGR1, NEURL1, RPH3A, SYNPO, NGEF,
GNAO1, HPCA, ST6GALNAC6, CAMK2N2, NDRG4, BEGAIN, GIT1, B4GAT1, SEZ6L2, MT-ND1, NPM2, NOXA1, CCK, CAMTA2, BIN1, CACNB1, NCS1, DNM1, CAMK2G, PRKCZ, HRH3, PDZD4, GPR162, FXYD1, ATP6V0A1,
PNPLA6, PDE4A, ADORA1, ENTPD6, YWHAH, SIRPA, CAMKK1, STXBP1, CACNG3, PPP2R5B, BRSK1, OLFM1, CEP170B, RASD2, NRSN2, GNG3, SCN2B, IQSEC2, CDH22, RASD1, CTXN1, PINK1, MT-ND3, HCN2, JPH4,
RP5-1187M17.10, FXYD7, PALM, PPP1R12C, NGB, CCDC85B, TPRG1L, EPB41L1, SLC25A22, KLC1, RBFOX3, CPLX2, STX1A, BSCL2, SV2A, ATP6V1G2, NSMF, PTPA, STX1B, VAMP1, PTPRN, PLEKHB1, SNCG, NHERF2, ADAM11,
MAP3K10, ITM2C, CALM3, AJM1, IQSEC3, PRNP, ADGRB2, SNTA1, FBXO41, DLGAP3, DDN, SMIM45, CHST1, KCNJ9, DUSP26, ARF3, SLC8A2, BTBD2, PRRT2, QDPR, MGAT5B, RCAN2, ENO2, TPPP, PPFIA3,
DNAJB2, MAPK8IP3, KCNS1, RAP1GAP, EHD3, PIANP, TNK2, SLC6A17, RBP4, PLEKHM2, CLSTN1, DYNC1I1, ACTR1B, CASKIN1, RAPGEFL1, NDRG2, SLC60A1, GSK3A, PHF24, CSRP1, SPOCK2, ADGRL1, CBX7, SLC6A7, HPCAL1,
MT-ND4L, SYT7, LRTM2, CAPNS1, VSTM2L, ICAM5, DLG4, ANKRD34A, IQSEC1, SERP2, SYT5, ZNF358, BSG, CAMK2N1, GABRD, SLC12A5, RUSC2, CKMT1B, APOD, RTN1, TMCC2, KIF1A, RAB6B, STAC2, DNAJC5

Transcription factor: PIN1 (peptidylprolyl cis/trans isomerase, NIMA-interacting 1)
